GO term: mitotic spindle astral microtubule end
Species: Saccharomyces cerevisiae S288C
Database: Gene Ontology annotations
Description: Any microtubule end that is part of a mitotic spindle astral microtubule.
Identifier: GO:1905721
Synonyms: mitotic spindle astral microtubule tip
Parent terms: is a microtubule end; part of mitotic spindle astral microtubule
Aspect: cellular component
Evidence codes: IDA direct assay

Genes annotated directly (1):
- SPC72 (gamma-tubulin complex subunit SPC72): located in, IDA PMID:12970190
